Transcription factor: TCF4 (transcription factor 4)
Species: Homo sapiens
Database: ChEA3, ReMap ChIP-seq library
Content: genes near the strongest ChIP-seq peaks of the factor, merged over experiments

Putative targets (1446):
MT-ND6, MT-TE, MT-CYB, MT-ND5, MT-TL2, MT-TS2, MT-TH, MT-TT, MT-TP, MT-ND4, MT-ND4L, MT-TR, MT-ND3, MT-TG, MT-CO3, MT-ATP6, MT-ATP8, MT-TK, AXIN2, MT-CO2, MT-TD, MT-TS1, MT-CO1, MT-TY, MT-TC,
MT-TN, MT-TA, MT-TW, MT-ND2, MT-TM, MT-TQ, MT-TI, MT-ND1, MT-TL1, MT-RNR2, MT-TV, MT-RNR1, MT-TF, HOXA4, HOXA-AS3, HOXA5, SUPT4H1, HOXA6, NEAT1, HOXA3, RNF43, CAPZA2, EPHA2, TNRC18, PRR15L,
LGALS3, KLF6, HOXA7, MIR3193, ID1, ZFP36L2, LINC02399, ELF3-AS1, LINC01126, EHF, ELF3, CDK5RAP3, ETV4, ZNRF3, IRF2BP2, MYH4, LINC01605, ID3, SMAD7, C9orf152, IER2, STX10, TLE3, NUAK2, LRP5,
EIF2B4, SNX17, PIGR, ZBTB38, CCND1, MIR6740, TLCD5, HES1, PNPO, KRT18, SP2-AS1, CCDC88B, WWC1, MIR612, KRT8, ZBTB7B, NR1D1, ABHD2, MIR7155, RNA5SP151, HOXA-AS2, SEMA3C, RGMB-AS1, HOXA10-AS, HOXB8,
HOXB6, HOXB3, HOXB5, LINC01132, AMOTL2, RGMB, RNU6-702P, ATP8B1, SERPINB1, SULT2B1, KLF5, FCAMR, NR4A2, GTF2IRD1, EPHB3, MIR196B, TMSB10, HOXB4, ARHGEF12, MIR10A, PRDX5, TRMT112, GTF3C2, TRABD2A, NIBAN2,
RBBP8NL, ROCK2, MIR21, FUT4, PIWIL4, UGT1A1, NEBL, LINC02023, NEBL-AS1, CDH1, GPRC5A, NOS2, PTPN6, GGH, TERF2, EDAR, RNA5SP429, CDC42EP1, ZNF513, RNU7-1, B3GNT5, JMJD8, IL33, LINC01840, ARHGDIA,
MIR5684, EHD1, C12orf57, ABHD11, ECT2, MIR1288, SDC4, PCDH1, MIR3619, SLC6A20, TAF1B, LENEP, TMEM51-AS2, HOXB9, MIR192, MIR194-2, STUB1, S100A10, OR9Q2, ELF1, WBP4, ABALON, RNA5SP233, MEF2C-AS1, LINC01730,
TMEM51, TMEM51-AS1, JUNB, WDR24, P4HB, COL4A2-AS1, EPB41L4B, USP3, ESRRA, RNU6-450P, FCMR, BICDL3P, JUP, MIR6827, JUN-DT, JUN, LINC02457, TERC, RHBDL1, SNRPC, MIR200CHG, MIR200C, GATA6, MIR194-2HG, RNU5F-1,
ID2-AS1, MIR141, BMF, RAMP1, MCIDAS, GATA6-AS1, SLC16A11, EPB41L1, ID2, BCL6, RN7SL265P, RN7SL215P, HOXA2, BAHCC1, EFNA1, DALRD3, RNU5E-1, RNU5E-4P, BCL2L1, ACTN4, ASPSCR1, LRIG1, HOXB-AS4, POC1B-GALNT4, POC1B,
POC1B-AS1, AP5S1, DPP4, MIR191, ACSL5, CATSPERZ, GJC2, MIR4684, NDUFAF3, CTDNEP1, EPHB2, SCARNA12, HOXA9, SMARCA4, RNU6-171P, GALNT4, ZMIZ1-AS1, SH3D19, MIR425, UBALD2, CGN, ZMIZ1, PTK6, CLDN7, OSBPL7,
TNS3, SULT1C4, ELP5, TNS4, LINC01186, IMPDH2, ANXA2, ACTRT3, LINC01479, H1-0, PIM1, CD44, CCNO, ZNF563, UPK2, MS4A8, TACR2, RNU5D-1, PHB2, EMG1, SLC50A1, BCL9L, EPCAM, CFTR-AS1, CRABP2,
RHOT2, GUK1, NRARP, MED24, NAALADL2, MIR6773, RHOF, MVP, RNU6-10P, LINC01089, UGT1A3, MIR629, SETD1B, MRPL10, LRRC46, ARHGEF28, HDAC7, ESRP2, PAGR1, ADD3, SMAD6, SCRN2, MYNN, MALL, PKDCC,
CASC19, ITGB4, DLGAP1-AS2, RNA5SP121, HPGD, RNA5SP396, PRRT2, GCAT, GPR137, MIR4740, ZNF837, EPB41L2, NECTIN4, MIR6750, SLC26A2, CABLES1, LINC00184, RNU7-22P, TFAP2A, E2F8, ADD3-AS1, LINC00173, EML6, ADGRA3, TUFT1,
PKP1, CEACAM6, KCNK4, LNX1-AS2, PLEKHG3, MIR196A1, RPS5, MDS2, DPM3, MIR4754, C6orf132, RNU6-1211P, FLAD1, CLDN3, SH3PXD2A, RN7SL706P, MIR4736, CMIP, ZNF503, LGALS2, SLC25A28, ZNF503-AS2, AMN1, PLA2G15, GABARAP,
DUT, ONECUT3, THRA, RN7SL218P, HOXB7, SLC16A13, PDE6A, ACSS1, MIR4738, HINT3, MIR4645, UNK, SKP1, BMF-AS1, MIR4492, UGT1A4, CDH17, RNU6-384P, MAZ, SERP2, CCL20, MLXIPL, RN7SL688P, CRYBG2, NOTUM,
H3-3B, CITED2, BAD, F11R, PRDX2, MSL1, PHF23, MROH2A, RARG, VSX1, KIAA2013, ZNF710-AS1, RN7SL140P, C8orf74, CABLES2, LINC01559, FAM3D, RN7SL718P, UQCRHL, LDLR, SSTR5-AS1, RNU6-961P, SSTR5, ATXN1, CRACR2B,
RN7SL302P, LRIG3, PEDS1, PEDS1-UBE2V1, CDC25B, UGT1A5, CENPB, RPS6KA4, GPRC5C, FSAF1, GSN-AS1, GNPAT, NES, SPTAN1, TRIM8, TRAK2, RNU6-607P, ADORA2B, MIR6749, BCYRN1, APOLD1, HOXA10, SEMA3B-AS1, SEMA3B, MIR4286,
LINC01978, SRMS, GOLIM4, TTC6, KLHDC9, MIR4505, RNF32-DT, TMEM203, TPRN, NDOR1, CASC8, PNPLA2, PTPRF, SYNGR2, MIR5003, MIR554, FOXA1, MIR203A, PPDPF, TFAP2A-AS1, MIR548A2, RNF32, RN7SKP119, IGSF9, FNDC11,
LINC01273, GAPLINC, FBXL16, METTL25B, MVB12B, RNU7-195P, DLGAP1-AS1, RESF1, CD9, FLNB-AS1, SSNA1, WSB2, MIR5689HG, SLC25A36, ANAPC2, ISG20L2, RNU1-58P, RASEF, CYP2S1, MAMDC4, KDM6B, ALDH2, RNU6-797P, CHST5, RN7SL734P,
LINC00518, TIMM29, AJM1, PHPT1, RNU6-1093P, YIPF2, THRB, MAVS, CPT1A, MRPS23, LINC02489, IDH2, LINC01144, KRT19, KRT15, IDH2-DT, USP6NL, SYS1, SNORA52, ACBD4, DVL2, CEACAM16, ZNF703, CCDC186, MIR2110,
RNF225, DCAKD, NMT1, C1S, TLX1, SOX1-OT, TMEM88, MIR4427, PLCD3, LINC01979, ERBB3, ATF4, SYTL2, LINC00404, SH3BP4, PIDD1, SNORD65, RPLP2, ZSWIM5, HMGA1, MIR6835, ATN1, RNA5SP211, TLX1NB, PKP2,
MMP15, VIL1, MAPK8IP1, IGFL4, SLC61A1, ALDOA, RHOV, AXIN1, SRSF7, GEMIN6, SHB, SNORD49A, MIR3128, CDKN1B, RNA5SP473, THRB-AS1, SMIM29, MIR1293, MS4A18, ZNF497, SNORD49B, ZNF782, SLAMF9, NR4A3, MIRLET7A3,
LGALSL, MIR614, CALML3-AS1, MIR6872, RN7SL128P, KIF2C, FALEC, MIR6822, PRSS8, RNA5SP448, PANK2, USP7, RN7SL653P, CYB5B, SP6, SNHG29, SMG7-AS1, SLC33A2, SEMA6A-AS2, SMG7, SYS1-DBNDD2, H4C16, H2AJ, MARCKSL1, PARAL1,
LINC02038, ANKEF1, C11orf24, OR1S2, CYB5D1, DUSP10, MIR4763, SEMA6A, TDRD1, RN7SKP192, SPEF1, ST14, CALML3, CDC42BPG, MIRLET7B, LINC02420, MIR26A1, RNU6-608P, TSPAN14, CRY2, PDSS1, CIPC, MKNK2, ANAPC11, FAT1,
OVOL1-AS1, MIR4258, NTMT1, MIR2278, LINC02354, HOXA1, EPAS1, RNASEH2A, CLRN3, WDR90, GPT, LRRC45, LINC01004, DCST2, CREB3L1, DCST1, NECTIN1, EDF1, LINC01133, STIL, PPP4C, RNU4-77P, COX4I2, CFAP276, TNS1,
PYGB, HNRNPAB, DUSP4, MIR5689, WDR6, RNA5SP252, ELAPOR1, SLC25A22, OVOL1, SLC29A2, SLC7A6, DVL1, UGT1A6, HID1-AS1, ALYREF, RPS27, PANO1, LINC01722, APOBR, ARHGAP12, PATZ1, HOTAIRM1, STX1A, CENPX, RECQL4,
LRRC14, CLN3, SLC2A4, KMT2E, ATOH8, CBLC, E2F2, LINC01521, IER5L, MRPL28, KMT2E-AS1, PLOD1, GCNT3, CXCL5, MAX, LINC01745, CKS1B, SMIM3, HEXIM1, MIR6124, DCUN1D4, CMPK1, NEK6, BMP2K, MXRA8,
TOR4A, MIR3139, S100A5, S100A6, TK1, HMGCS2, GRAMD4, AFMID, SHC1, HID1, DSP, CD151, MIR31HG, SACK1E, MIR4292, ACTR3, SAPCD2, IL40, UGDH, MIR6510, STARD3, SLC3A1, UGDH-AS1, FRMD8, LINC02560,
HOXA11-AS, AFDN-DT, AFDN, RAB10, PGAP6, ELOVL1, SPINDOC, NFATC4, NFKBIZ, ARHGAP30, TNFRSF11A, ACOX2, EXPH5, ETS2, ARHGEF10L, ZPLD1, RAB13, DTX4, SPHK2, CCDC6, LSMEM2, RPL18, RN7SL297P, IBA57-DT, TBXAS1,
SEC14L5, MIR23C, MIR4686, LRRC24, EREG, RNF208, MTUS1, PRELID3B, MARK2, MIR324, SMIM5, LINC00570, IBA57, LINC01723, LINC02289, LINC02413, MIR3918, ARLNC1, LINC02159, SYNPO, ZNF341-AS1, TMPRSS4, TMEM38B, HOXA11, AQP11,
KCNK1, DUSP16, GSTP1, NHSL3, UAP1L1, SLC47A2, HNMT, HIPK2, ACP3, CHMP4B, SCYL3, RNU6-23P, S100A3, CD46, PGLYRP1, LINC01619, PPID, IDI1, WDR37, SCUBE2, C1QTNF1-AS1, PNMT, ZNF584, SELENBP1, ITGB1-DT,
MIR549A, LINC01608, PDCD6IP, CTIF, PIGC, HBP1, FOXP2, UFSP1, LINC02463, MIR142, EFHB, LGR5, RAB5A, TRUB2, TJP2, S100Z, MIR6734, MARK4, S100A4, GEMIN7, STX19, ALCAM, BTBD2, GPR35, CEP152,
COQ4, MADCAM1, RBM47, CYSRT1, NR6A1, TEKT3, ASCL2, CANT1, C1QTNF1, RNF186, PHACTR4, TSPAN8, ABHD13, DEAF1, LIG4, MRPL16, PGAP3, GANC, WWP1, OR10V1, PPP3CA, CDK2, ZNRF3-AS1, TMEM87A, NOL7,
LTO1, LINC01620, MIR5702, TCAP, ZNF775, RN7SL208P, RNF24, ST8SIA6-AS1, KAT8, PLA2G2E, PEX10, TMEM134, RBM15, PHF12, PIPOX, COX15, GAB1, SPACA4, METRN, CDC42EP4, ZMYND8, CCAT2, ZNF296, C8orf82, DNAJC25,
PHGR1, DNAJC25-GNG10, RNF224, MIR5009, RNU7-171P, IL27, MYADML2, CNNM4, TAGLN2, KLK7, MSX1, ABCA7, RBM15-AS1, MIR8079, RUNDC3B, MIR6784, NUDT5, CDC123, CREBL2, NANOS3, TMEM210, BTG1, RN7SL163P, LINC01214, MIR8085,
UCA1-AS1, MIR4778, RNU6-128P, TH, SPRED2, CXCL3, IL15, MNX1-AS1, HNF1A, CD55, PPP1R1B, DAPP1, RNU6-876P, MEF2C, ALDH3A2, ST3GAL2, MIR29B1, TLE1, GUCA1A, MNX1, TLCD3B, TPX2, GALK1, RNU6-1111P, RPE,
MICOS13, NKD1, DLG4, HSD11B1L, PPL, ENTPD2, ECM1, MIR4692, MIR3127, OPA3, GPR4, EME2, LINC02398, MRPS34, TAL2, GGT1, LINC01348, ANKRD46, DEK, SYT8, ERBB2, DEGS2, LIPH, MAP1LC3B2, LINC02236,
UGT2B7, HSD17B12, GRIN2B, BPNT1, IARS2, MIR3174, BTBD6, AP5B1, TINAGL1, FTL, DNMBP-AS1, PEX13, PMM2, NME3, E2F3-IT1, DOP1B, FAM89B, LEF1, CSK, ATP6V1F, NODAL, C3orf85, ALDH3A1, RAI1, LINC00511,
MRPL36, PUS10, MIR3165, FLNC-AS1, KLK6, NDUFS6, MIR548BA, MORC1, WWC2-AS1, MAN1B1-DT, JTB, RNA5SP127, MAN1B1, ACHE, RNA5SP79, MIEF1, EPN3, ZNRD2, ZNRD2-DT, STK11, A1BG, AMIGO2, MLLT11, MIR29A, DISP2,
PLEKHG6, ZNF681, SUSD1, NIT1, PFDN2, RNU6-227P, PCED1B, CRPPA-AS1, PLIN3, RN7SL277P, ZFP36, ZNF675, VPS18, PDXK, C11orf97, MYEOV, VSTM5, ST8SIA1, SSR2, UCA1, HOXB-AS2, OR10AC1, FNBP1L, PSTK, C10orf88,
NFIX, KLHDC8A, RAPGEF5, LINC01392, RN7SL596P, SLC12A2, MRPL53, BCL6B, P2RY2, RAC3, MIR4418, CNN2, GALR3, TTC3-AS1, LEF1-AS1, PYCR1, C20orf204, RNU6-1327P, CIMAP1D, NPDC1, RNU7-11P, PMEL, HM13-AS1, TSSK3, HPDL,
AKAP6, ABR, TMEM231, OGDH, LINC02539, LRRC26, ETV5, HNF1A-AS1, SLC25A45, TSTD1, ARHGAP35, LINC01956, MIR4530, SLC12A2-DT, ATP5F1E, ITPR2, NPB, RNU1-30P, RAB5B, EFNA3, PRTFDC1, CXCL2, FCSK, IGFBP4, IL17RE,
ME1, TBX6, LINC02448, PRX, OLFML2A, GALE, DDX23, AURKAIP1, F5, LINC02086, AP3S2, LINC00462, CDX2, TMEM238L, NACC1, CEND1, GAS6-AS1, THBS1, TNNI2, PAG1, LINC00880, LINC01080, ETFA, PA2G4, SEPHS1,
GDF15, ZKSCAN1, AMPD3, RNU6-742P, LRTOMT, CTSZ, TUBB1, SYT7, RNU6-942P, ZNF442, NUBP2, NR2C1, MIR181C, MIR3621, RNU6-37P, MYLIP, NUMA1, LINC02313, MIR181D, TPGS1, USF1, ZNF683, TEAD3, VDR, COG1,
MIR202HG, EHBP1L1, URB1, URB1-DT, MIR202, MRPL24, TMEM105, MLEC, C1QTNF8, YBX1, LINC01827, SLC39A10, SLC34A3, C1orf159, ATL2, MNX1-AS2, ZNF282, PPP1R27, HEXB, RN7SL251P, ERI3-IT1, TWSG1, CDC42SE1, TRMT1, DUSP6,
SNORA70D, GUCD1, SNRPD3, MIR6808, LINC01342, GABPB2, OTULINL, RIPK3, LINC02026, SPINK4, LINC00963, PTCH1, INO80C, NELFCD, DCST1-AS1, SNHG1, SLC3A2, ERF, CIC, BDKRB2, SNORD25, HNRNPH3, FBXW10B, SBNO2, SPATA20,
RPS19BP1, LINC01309, SNORD26, LINC00626, RNU6-689P, PLCB3, ZNF823, ZNF441, MIR5094, GCOM1, SNORD27, INPP5D, MYZAP, TMPRSS2, PPARGC1A, FAM47E, ZCCHC4, DMPK, SNORD28, FAM47E-STBD1, VPS37C, RBSN, MRPS25, EDN2, RNU6-662P,
CDC20, LINC01948, ACADVL, SCARB2, RAB24, PRELID1, PHYKPL, SNORA80A, MIDEAS, SNORD30, SLC2A1, SLC2A1-DT, TTC31, KLK8, PAQR8, MIR613, SNORA3A, SNORA3B, UGT1A7, CCDC57, CEBPG, CCDC142, SLC7A14, TSPAN15, FAM184A,
DHX15, POU2AF1, MIR4325, SNORD22, RPL36, GTF3C2-AS1, PLEKHG2, HS3ST1, ENC1, MIR4639, TMBIM1, RNU6-439P, MBD6, INSIG2, AREG, SLAMF6, HOXC-AS1, HOXC-AS2, HOXC-AS3, HOXC10, HOXC6, MIR196A2, HOXC9, MIR548O, MYO18B,
SCARNA2, HEXIM2, RELCH, DDIT3, KCNIP3, PHLDA3, PROM2, COA7, PBLD, ARAP1, RNU1-84P, ANTKMT, GSK3A, RN7SL314P, RNU7-111P, MIR4513, SMCR2, MESP2, SERTAD1, PIGN, MIR5093, PTK7, MIR769, MALAT1, PPP1R3A,
LTBP3, MED8, RN7SL828P, RPL27A, LARGE1, SZT2, MIR4653, POLI, SMIM35, EFNA4, MIR1237, ARHGEF2, LINC00189, KCNE3, TMEM80, SMIM13, SNORD118, LINC01215, AP1S1, CBLIF, STARD10, LRRC75B, ENO2, MIR23A, ASH2L,
TSPOAP1, PBOV1, NPAS2, CDR2L, CLDN4, MIR27A, RNU6-66P, BCL3, HIPK4, C9orf50, E2F3, BACH1, EN1, IRS1, JAGN1, KIF22, MIR194-1, MIR215, S100A2, MIR24-2, CTSB, MEF2D, NAA50, KCTD14, CMAHP,
LGR6, PRSS36, MTHFD2L, ARHGAP32, CSNK1G1, POF1B, COX20, RUFY4, ATP6V1A, ADM, LAMTOR5-AS1, PLCH2, MANSC1, BAG1, MIR616, FREY1, MIR4284, SIX5, MYO15B, PRR14, CHMP5, CEBPB, PLXNB2, FABP7, PDLIM2,
TRIM7, HIVEP2, CXADR, HUNK, SHC2, RND1, TMEM107, LINC01649, EPS8L2, LINC00543, BUB1B, CARD10, TULP4, BAX, FOXF2-DT, VANGL1, TBC1D8-AS1, SLC39A1, ADCK2, LIMCH1, NPIPB7, RNU6-2, THRSP, MYOF, TRAF2,
KLK9, MCRIP1, MIR4296, LBH, ADCY4, MIR497HG, PLCE1, TBC1D14, CSRNP1, MAL2, MIR3189, PLAC8, MIR3679, TFB1M, NME4, LINC01077, LMCD1, TMEM259, LINC02547, RNA5SP331, MPZL3, RNU6-1035P, C8orf58, SLC16A3, YPEL3,
GEMIN7-AS1, CREB3L4, COQ8B, LIPT2, RN7SL549P, EDN1, RNU6-681P, HOTAIR, POLD3, SARS1, CBR3, DIAPH3-AS1, MMD, RN7SL459P, DENND2A, MXD3, CMTM8, PNOC, GPR137B, MIR6886, DM1-AS, YWHAB, DCXR, ZFP62, RNU6-318P,
SSPN, CDK5, UGT8, GRAMD1A, DDX47, KAZALD1, SLC4A2, NKIRAS2, CHMP3, NORAD, DMWD, KRT86, GPRIN2, RNU1-38P, MINDY3, ARMC2-AS1, TAS2R41, GPRC5D-AS1, CEBPB-AS1, INAVA, CSRP1, ITGA2, MED29, SMIM14, PADI3,
SHH, DELEC1, RNF157, TMTC2, TCF7, CCDC9B, VAMP1, RN7SKP56, PAF1, TTPAL, TACC2, LINC01121, KIF3C, CEACAM3, DDX10, MFHAS1, RNU6-682P, CMTM4, LINC02454, RNU4-67P, MACROH2A1
